Relations of Homo sapiens VWA2 in curated interaction databases, through Pathway Commons

VWA2 interacts with CAD (BioGRID) [PMID 33961781]; CCZ1 (BioGRID) [PMID 33961781]; CCZ1B (BioGRID) [PMID 33961781]; CPNE7 (BioGRID) [PMID 33961781]; DDA1 (BioGRID) [PMID 33961781]; DDX19B (BioGRID) [PMID 33961781]; DYNLT2B (IntAct/BioGRID) [PMID 28514442, 33961781]; GET4 (BioGRID) [PMID 33961781]; GNB2 (BioGRID) [PMID 33961781]; HERC1 (BioGRID) [PMID 33961781]; HSPA2 (IntAct/BioGRID) [PMID 28514442]; HSPA8 (IntAct/BioGRID) [PMID 28514442, 33961781]; KLF15 (IntAct/BioGRID) [PMID 28514442, 33961781]; MARCHF7 (BioGRID) [PMID 33961781]; MISP (BioGRID) [PMID 33961781]; MTR (BioGRID) [PMID 33961781]; NUDCD3 (BioGRID) [PMID 33961781]; PPP2R5D (BioGRID) [PMID 33961781]; PTPN3 (IntAct/BioGRID) [PMID 32296183]; RECQL4 (BioGRID) [PMID 33961781]; RIC8B (BioGRID) [PMID 33961781]; STUB1 (BioGRID) [PMID 33961781]; TANGO6 (BioGRID) [PMID 33961781]; TCP11L1 (BioGRID) [PMID 33961781]; TRAF2 (IntAct/BioGRID) [PMID 25416956].
VWA2 interacts with TUBA1A (BioGRID) [PMID 33961781]; TUBB (BioGRID) [PMID 33961781]; TUBB7P (BioGRID) [PMID 28514442, 33961781]; TUBB8 (BioGRID) [PMID 33961781]; UBB (IntAct/BioGRID) [PMID 28514442, 33961781]; WDR47 (IntAct/BioGRID) [PMID 28514442, 33961781]; WDR73 (BioGRID) [PMID 33961781]; ZNG1A (BioGRID) [PMID 33961781].